Organism: Homo sapiens
Source: MSigDB 2026.2.Hs, Human Phenotype Ontology

Members (16):
- PRDM5 (PR/SET domain 5)
- ZNF469 (zinc finger protein 469)
- MAD1L1 (mitotic arrest deficient 1 like 1)
- COL1A1 (collagen type I alpha 1 chain)
- COL3A1 (collagen type III alpha 1 chain)
- FGFR3 (fibroblast growth factor receptor 3)
- SRY (sex determining region Y)
- GATA2 (GATA binding protein 2)
- HOXA13 (homeobox A13)
- CXCR4 (C-X-C motif chemokine receptor 4)
- COL5A2 (collagen type V alpha 2 chain)
- AR (androgen receptor)
- COL5A1 (collagen type V alpha 1 chain)
- CDKN1B (cyclin dependent kinase inhibitor 1B)
- PLG (plasminogen)
- STK11 (serine/threonine kinase 11)

Gene list: HP_ABNORMAL_UTERINE_CERVIX_MORPHOLOGY
Abnormal uterine cervix morphology. An anomaly of the neck of the uterus (lower part of the uterus), called the uterine cervix. [https://orcid.org/0000-0002-0736-9199]
Exact source: HP:0012888
